# gga-miR-338-5p

Organism: Gallus gallus
Source: miRDB v6.0
Method: targets predicted by MirTarget, scored from 50 to 100; a score above 80 is most likely real

Predicted targets, score 80 to 90 (160):
TMEM252, STXBP6, KCTD9, SH2B3, FAM126B, CREBL2, EXOC6, MYCN, YTHDF2, GRPEL1, ASAP1, TAOK1, QSER1, ATP2A2, PAIP2B, GRIN2A, ARIH1, WDFY3, LRRTM3, KLHL29, AMOTL2, CPSF6, FAM13C, VPS4B, PDE4B,
LRRK2, DAGLA, STAG2, CPEB2, KMT5B, ATP2B1, GNB4, UNK, BAG2, PLS1, LOC107051846, MAN1A2, PPAT, ATRN, NEK7, POU1F1, IRS4, IRS2, PRR16, HTR2C, FBLN2, SPIN1L, ABHD17B, ARF4, TRPC6,
ATAD2, ZNF395, ZDHHC23, ADAMTS6, CALCA, ZNF76, RORA, ST8SIA5, GAD2, STRN, TRAPPC2L, FNDC3B, RAP1B, ARID2, SLC6A17, PCSK2, ID1, TMEM9B, C2CD3, IMMP2L, SNCA, CCSER2, VNN2, RBM25, EBF3,
CXCL12, IBTK, CCN3, MYSM1, RIC1, DDX5, DACH1, PASD1, COL15A1, PDHX, RFX4, RGMB, FAM126A, SLC25A36, DAPK1, VPS13A, ECM2, SSH1, ARMC1, TMEM237, ZC3H12B, PPP2R5C, RPRD1A, BRWD3, ESYT2,
KLHL14, AMOTL1, FAT4, SGMS1, OCM3, IKZF1, GLCCI1, PPP6R3, AGAP1, ARL8A, ANKRD12, KCTD15, IKZF5, SOS2, BMPR1A, PARD6G, LOC107049174, SLC25A12, GUF1, IQCE, USP40, TMEM41B, KCNA5, CLIP4, TENM3,
AK5, SLC35G1, MAGI3, EDAR, SERTAD2, NUP133, UBL3, EMB, SP3, ZNF469, PITPNC1, NT5C1B, SLC35F1, SYT13, OLFM1, PDXP, CRLS1, DMD, GLMN, SLC22A15, CNTN4, LPIN1, MDM2, WIPF3, SCN2A,
SYT1, SLC1A2, ARHGAP42, SOCS4, SEPTIN7, SIX1, COL4A3, CNR1, HECW1, PICALM

Predicted targets, score 90 to 100 (95):
ABCB7, ADAMTS3, ANXA11, ARHGAP5, ARID4B, ARID5B, ATAD5, ATRX, AURKB, AXIN1, B3GALT6, BBX, BCCIP, BCL9, BET1, BICD2, C6orf120, CCN2, CCSER1, CHIC1, CHL1, CNTN5, COBL, CREB3L1, CTNNA1,
CUL2, CYBRD1, ENPP2, ETS1, F7, FAM91A1, FMNL2, FRMD3, FUNDC2, GDI1, H3-3B, HIVEP1, HS3ST5, HSBP1, INSR, KATNBL1, LAMA5, LIN54, LIN7A, LRP2, MBD5, MED13, MITF, MOB4, NAB1,
NEXMIF, NF1, NOL10, NXPH1, PAN3, PELI3, PLCE1, PRDM11, PRMT1, PSMD6, PTPRM, RAB1B, RBM3, REEP3, RHEB, RICTOR, RPS6KA6, SEC24A, SEMA5B, SGCG, SIM1, SIRAL1, SIVA1, SLIT2, SLIT3,
SMURF2, SPRY2, SPTBN1, STEAP2, STOX2, SYAP1, TBX2, TEAD1, TET2, TM9SF2, TNPO1, TNS3, TOB1, TSHZ1, TSHZ3, U2SURP, WIF1, YPEL1, YY2, ZFX

Transcript models since retired from RefSeq, score 80 or more (210):
XM_015287524, XM_015284688, XM_015286779, XM_015282277, XM_015282270, XM_015285054, XM_015298713, XM_015286766, XM_015288613, XM_015281336, XM_015299011, XM_417330, XM_015275130, XM_015275148, XM_015276839, XM_004935021, XM_015286823, XM_015278755, XM_015289068, XM_015282318, XM_015278775, XM_015281439, XM_015281620, XM_015276092, XM_015276838,
NM_001031236, XM_015290690, XM_015293181, XM_015289465, XM_015276090, XM_015286784, XM_015293582, XM_015282273, XM_015278515, XM_015289884, XM_015283026, XM_004940505, XM_015275234, XM_015284938, XM_015278728, NM_205468, XM_015294137, XM_015276845, XM_015276556, XM_015285053, XM_004940500, XM_015280558, XM_015280140, XM_015289631, XM_004937551,
XM_004935478, XM_015278844, XM_015279877, XM_015280999, XM_015287969, XM_015282315, XM_004944286, XM_015289027, XM_015289072, XM_015289468, XM_015294096, XM_015276840, XM_015288121, XM_015280248, XM_015289467, XM_015284689, XM_015291508, XM_015286994, XM_015280562, XM_015284535, XM_015286764, XM_015300449, XM_015277897, XM_015287966, XM_015293418,
XM_015280204, XM_015288024, XM_004935019, XM_015287500, XM_015289023, XM_015286762, XM_015288128, XM_015284940, XM_015295338, XM_015287193, XM_015282319, XM_015281400, XM_015293289, XM_004940501, XM_015284758, XM_015275115, XM_015286995, XM_015278895, XM_004935020, XM_015293337, XM_015278887, XM_015293371, XM_015281617, XM_004938330, XM_015278687,
XM_015288349, XM_015276555, XM_015278889, XM_015278514, XM_015282274, XM_015293216, XM_015281839, XM_015287191, XM_015284939, XM_015278741, XM_015276842, XM_015287192, XM_004949410, XM_414155, XM_015281621, XM_015280557, XM_015289771, XM_015281822, XM_015278050, XM_015289876, XM_015297371, XM_015284687, XM_015286990, XM_015282275, XM_015283352,
XM_015293918, XM_015281434, XM_015288348, XM_428938, XM_015278051, XM_004941941, XM_004949031, XM_015275530, XM_015282276, XM_015287341, XM_004940502, XM_015276955, XM_015282413, XM_015286767, XM_015286769, XM_015292470, XM_015276843, XM_418870, XM_015279889, XM_015287974, XM_015278888, XM_004938282, XM_015289633, XM_015275149, XM_015295121,
XM_015297974, XM_015275147, XM_015280746, XM_015276224, XM_015284690, XM_015284583, XM_015284942, XM_015281968, XM_015282317, XM_015277612, XM_015276553, XM_015278744, XM_015276841, XM_015276844, XM_015280998, XM_015280742, XM_015280559, XM_015280560, XM_015275979, XM_015297976, XM_015282271, XM_015280738, XM_015286765, XM_015298931, XM_015276045,
XM_416117, XM_015284937, XM_015289634, XM_015289883, XM_004942764, XM_015275131, XM_015275146, XM_015278750, XM_015289635, XM_015293214, XM_004940510, XM_015289768, XM_004940506, XM_015284941, XM_015285055, XM_015278513, XM_015277127, XM_015286513, XM_015281338, XM_015281619, XM_015277863, XM_004944560, XM_015279978, XM_015291661, XM_015275574,
XM_004941065, XM_015279875, XM_015288097, XM_015286763, XM_015293586, XM_015278762, XM_004937554, XM_015286992, XM_015280734, XM_015286785
